Organism: Mus musculus
Source: Enrichr library CellMarker 2024
Set type: marker genes of a cell type
Resource: http://bio-bigdata.hrbmu.edu.cn/CellMarker/

Genes (15):
- Cd3e (CD3 antigen, epsilon polypeptide)
- Cst7 (cystatin F (leukocystatin))
- Foxp3 (forkhead box P3)
- Ikzf2 (IKAROS family zinc finger 2)
- Il12a (interleukin 12a)
- Il2ra (interleukin 2 receptor, alpha chain)
- Itgb8 (integrin beta 8)
- Klrg1 (killer cell lectin-like receptor subfamily G, member 1)
- Nt5e (5' nucleotidase, ecto)
- Pdcd1 (programmed cell death 1)
- Sdf4 (stromal cell derived factor 4)
- Thy1 (thymus cell antigen 1, theta)
- Tnfrsf4 (tumor necrosis factor receptor superfamily, member 4)
- Tnfrsf9 (tumor necrosis factor receptor superfamily, member 9)
- Wls (wntless WNT ligand secretion mediator)

Gene set: Regulatory T(Treg) Cell Lung Mouse
